Organism: Homo sapiens
Source: Harmonizome dataset Allen Brain Atlas Adult Human Brain Tissue Gene Expression Profiles
Set type: tissue
Association: gene-tissue associations by differential expression of gene across tissues
Measurement: gene expression by microarray

High expression (1640):
MORN1, GPR35, TEX10, MCF2L, GCN1, ZSCAN22, CCDC88B, MIGA2, TEPSIN, ZNF879, AMH, MAMDC4, RPS15, CDK5RAP3, ZNF574, ATAD3A, ST7, POLD1, DPM3, SLC52A2, KLC4, CRTC2, STRC, WFIKKN1, TIGD5,
ZNF777, C1orf35, MAPK7, TGM1, COMMD5, PROCA1, SLC22A14, RPL8, SEMA6C, TARBP2, C2CD4D, ADRM1, ZSCAN21, BAHCC1, GPR173, DGCR5, DGCR8, NPFF, BRICD5, FAU, RYR1, SPACA6, CHTF18, P3H3, DELE1,
MAN2C1, ZFYVE26, WDR90, RBP5, FGF17, AJUBA, CPSF1, ZNF524, C20orf204, PPAN-P2RY11, ARID3C, ZNF576, MC1R, TMEM102, STK11, INAFM1, ELOB, ZNF48, SNHG12, GADD45G, DOT1L, WDR25, BANP, ALG6, SLX4,
ATG2A, SLC13A2, HIVEP3, SELENOO, STX10, RPP21, SNAPC4, ABHD17AP3, GRIN2C, PHRF1, VARS2, COL11A2, QTRT1, HSF4, NSUN5P2, CCDC57, MSGN1, DPF3, LAT, CROCC, TPRN, LOC100128361, SFI1, LY6G5B, EZH2,
LZTR1, BRF1, PYGB, ITPRIPL1, ANKRD13B, INO80D, NSUN5, SSNA1, ST20-AS1, BBC3, MTG2, SZT2, SLC39A2, LCN9, GMEB1, LIN37, MACROD1, CRTC1, LAS1L, ABCB9, DROSHA, SYTL1, NR2C2AP, MAGEC1, MGRN1,
GGT6, TMEM145, TSSC4, DND1P2, ZNF835, IRF1, KRTAP10-1, DNAJC17, HSD11B2, ZNF335, NYAP1, STX5, NPDC1, MRPS34, DPH7, RASSF7, TAF1C, POPDC2, BAK1, ACVR2B, ABHD17A, REC8, GRB7, SULT1A1, FANCG,
GPRC5C, JAGN1, FPGS, PPOX, RTEL1, RPRD1B, C11orf68, HEXD, HSF1, NPIPB8, MORC2-AS1, SAC3D1, CCNJL, TMEM259, LARP4B, ZFAS1, PKD1, FBXO17, SLC2A8, PAXX, PRR14, SEPTIN12, RECQL4, ADAMTS13, ING4,
ICMT-DT, RPL10, LOC391322, P3H1, HGFAC, ZNF767P, RHOT2, HEATR4, H3C15, CNOT3, LOC284600, PYM1, UBXN1, CLK2P1, LOC100134173, GATA4, ZC3H4, EPG5, PLEKHH3, CCHCR1, GAK, VESTAR, MLXIP, FCSK, GON4L,
DGAT1, KMT5C, CCL27, KIAA0087, OSGEP, NPEPL1, HES7, TSEN54, PVRIG, ITGA2B, GGT2P, ACTR5, C1orf74, CLPP, ATF6B, FBL, IGFALS, TAB1, DNMT1, ZBTB46, UNC45A, UNCX, TOP3A, GRAMD1A, TMED4,
DYNLT2, METTL22, CEL, ZNF784, INTS15, MAP3K3, SCAP, UPK3B, CNKSR1, FRMD8, COG7, RPL7A, SLC38A10, SNX15, TRIB3, RPL36AL, ZFTA, TELO2, LOC730183, ASPSCR1, CDK11A, FXYD2, MANBA, GNA11, HID1,
TRIM52, H1-3, ZBTB35, CENPT, RNASEH2A, UGT2B15, CNNM3, CECR2, KRI1, AOC2, NPIPB5, AFG3L1P, SHARPIN, XKR6, EXOSC10, P3H4, STK11IP, SETD1A, RBM10, NPRL2, DEDD2, TBC1D3P5, PPIEL, CA9, VTN,
ELL, CCDC28B, FLJ42627, CBFA2T3, MTA1, CIAO3, GPSM1, ATXN2L, F2, PIAS4, MAST1, TONSL, PRECSIT, RPL13A, RARS2, CCDC116, FAAP100, WASH2P, MAP3K6, ACSM1, CACNA1A, ZNF653, TAFAZZIN, PRPF31, BGLAP,
LOC171391, SPNS1, SPINK6, RABL6, LOC202181, TSC2, RHOD, ZNF414, CEP131, ITFG2, WASH3P, SOCS1, BRCC3, KDM5C, MST1P2, SPTB, CCDC154, NRM, NKIRAS2, SPRED3, SPDYE2B, NFRKB, CCDC12, TNRC18, E4F1,
H2AC25, RBM38, CSAD, INTS11, KIAA1614, SLC9A8, MDC1, WHR1, PPP1R35, TTC31, ZNF177, CXXC1, CLUHP3, CAD, EPOR, TOR2A, FSCN3, PKD1P1, RNF31, THAP3, CACNA1B, TEX38, IRF2BP1, CLASRP, CCNE1,
SMTN, CIZ1, EDC3, KIFC1, C16orf86, PRSS27, NUDT16L1, COLGALT1, H2AC4, FUT1, TLCD3A, DDX11L5, PPP6R2, NPIPB4, ZNF821, NIBAN3, SNHG1, ITIH4, PIGZ, TCP10L, HSD3B7, USP21, LINC02145, METTL17, MBD6,
CATSPER2P1, TYSND1, LOC338667, GRM4, WDR18, HAUS5, CCNP, QSOX2, GIGYF1, LOC199882, ADAT3, CCS, PCK2, TOR1B, ZNF252P-AS1, TIGD3, DCP1A, ZNF318, NOP53, NR1D1, TAPBP, POU2F3, PRLH, MOGS, FDXR,
GYS1, FLCN, SCRN2, ZBTB5, CARD17P, SARM1, RASIP1, RSAD1, MAP3K12, CRIP3, LINC01556, IL11RA, MAD2L2, PRSS38, KLF13, TLX3, BCL9L, RPUSD3, RPL29, NFKB1, TRABD, MASP2, CIC, ASGR1, AFG2B,
CALML6, RGS11, NFKBIL1, HDAC8, MED25, MTBP, PAX5, RNF170, TNK1, FAM131C, PLCXD1, ATAD3B, TNRC6C, MVB12A, SLC44A3, NOXA1, SIRAL2, FAAP20, TPCN1, POLR1H, KHNYN, CARMIL3, SHMT2, PARL, TRIM68,
EML3, NAE1, SLC39A1, GBGT1, MAGIX, SPRY3, PMS2P9, ZP3, CMTM7, MAP2K3, EMD, ROR1, ZNF444, PHETA1, GDPD3, LEFTY2, PDCD11, DTX3, EIF3D, SQSTM1, GJC1, COL4A2, ANKRD13D, ZDHHC11, TULP3,
DMAP1, PYCARD, RBMX, IPO9, PLCH2, FBXW10B, THAP7, LINC02210, MED18, TMCO2, SIN3A, HNRNPUL1, CA1, CEP250, MEN1, ZNF557, PRCD, PSPN, C8orf58, TYK2, XRCC3, AMT, ETV2, LINC01341, COQ6,
OBSL1, INO80E, LOC100132261, USPL1, WRNIP1, GTPBP2, TRPV1, PKMYT1, TNFRSF6B, CDC34, TINAGL1, DMPK, EEF1DP3, DDX27, ACCS, ATPAF2, ANO8, HR, MSRA, MOSPD3, ELAVL3, PGLYRP2, PANX2, PPP4C, COL6A1,
FOXH1, DEPDC1B, TNPO3, USF1, EIF3L, LOC440311, LRWD1, LCE2C, NUBP2, BMP1, KLHL22, EIF2B1, RPL13P5, VN1R1, BTNL2, MMP24, TCEA2, ACAP1, TSPAN4, SLC22A31, RPS6KA4, LOC100128816, MBD3, PROSER3, RNPEPL1,
EMC9, DEFB1, SRCAP, NFX1, XXYLT1, ZNF526, KIAA2013, FTSJ1, KMT2B, PDIA2, ATRIP, ABCC8, LMBR1L, FBXL12, NLRX1, IFRD2, ACAP3, SRPK3, HINFP, CYP2A13, MIDEAS, KRT39, ST7L, IDUA, NAB2,
WDR83, TRIM13, SPEN, MTMR14, GALNT9, DISP2, CXXC5, SETD1B, COLEC11, PNPLA2, CLDN9, STH, WDCP, LRFN3, SULT1A2, ADCK5, UTP23, ZNF692, TMEM198B, PC, TMEM94, C11orf86, SLC26A10P, RRP9, AXIN1,
RPS2, CTRL, RAE1, CDON, SPTBN4, ZNF446, CDH23, ALDOC, AMIGO1, ELP6, MST1, ACP7, CAMK2N2, HS3ST3B1, COG4, PIDD1, GAS1, PKN3, UBE2C, NCAPH2, TDRKH, SSH3, SMDT1, IL17C, ZFTRAF1,
POLR1G, SOX12, PDE9A, SLC37A1, RRAD, RPL27, SPPL2B, COL27A1, ABHD14B, ZNF581, PEX6, GRWD1, CDH15, HYI, ZNF500, LINC00597, WDR97, CROCCP2, NPR2, CENATAC, LZTS3, LHX1, GGT1, MACO1, CSNK2B,
KLC2, ACAD9, KASH5, SNHG15, FANCE, KCNC1, CPSF4, SPDYE3, CARD16, FADS6, SART1, ZNF554, UBTD2, SHMT1, PEX1, TUBGCP6, MROH1, GFRA4, OVCA2, OGFOD2, PRR12, WDR74, KLHL30, CYP2C18, COL22A1,
EHD1, CHKB, MAU2, ABTB1, MTMR3, GCDH, SUV39H1, SCRIB, CDK2AP2, OMP, LARP1BP1, CCER2, ZNF506, KDM4B, MZF1, LOC100129917, SULT1A4, CCDC22, RHPN2P1, MICAL1, SCNN1D, IGDCC3, GGT7, FAM222A-AS1, C2orf68,
APRT, PRSS3P2, SAMD14, PTF1A, HNRNPU, PYDC1, CAMSAP3, BCAR1, DHX35, LINC00926, MRPL43, RGN, TPCN2, H2AB2, CD70, ZNF337, LRRC37A4P, ACY1, SLC25A34, CTRC, KRTAP5-3, CYGB, ALKBH7, LINC02908, SP9,
PKN1, UNKL, SH2B2, POU2F2, REPIN1, NUP85, PTCH1, EHMT2, EGFL8, GFOD2, SOX15, STRA13, MED22, ZNF544, RACK1, MED4, RCE1, GATAD2B, URGCP, MLLT6, NKX2-1, CREB3L4, MGAT4B, EHMT1, TMEM63C,
NXT1, MAP3K4, CENPVL1, PRPF6, NFIC, JRK, LCN8, RPS6KA1, ZNF256, REPS1, LINC00921, CUTALP, VSTM5, CLN3, TTTY14, BEND7, SURF2, OR2A12, ABCG4, IGLL1, WRAP73, SLC1A6, OBSCN, LOC649305, FLJ33534,
THAP1, FGFRL1, SH2D6, GPR162, MARCHF9, FOXN3, DNAH10, SLC26A1, RPUSD2, PLD2, ZNF324, SSU72L6, GCC1, TKFC, SF3A2, KPTN, CHRNA10, PUSL1, SEC61A1, DND1P1, NEIL1, ZGLP1, ZNF77, AMHR2, PDSS1,
BEGAIN, TLR9, KIAA0319L, PRPF8, EPS8L2, OR9Q1, TTTY10, SPTSSA, LOC346329, HOMER3, RNF122, ABHD14A, KDM5D, EYA3, ILF2, UBALD1, TTTY6B, VPS37D, CTAG1B, SKOR1, TAS2R14, ODF2, FAM131B, KRTCAP3, CCDC97,
ZP2, PELP1, FASTK, MYO1C, CEP95, ANKRD39, SNAPC2, ITPKC, PTOV1, NPFFR1, RPL13AP6, NOC2L, ZFP62, ANKRD53, CCDC142, HGS, ZKSCAN5, ZBTB6, NOXO1, PTPN23, YJU2B, NRTN, BIRC5, RUNX1T1, ACSM2B,
GRK4, FBXO27, NPRL3, CDH18, UBE2I, DIPK1B, SYCP1, DRD4, ZNF702P, RNF207, PCDHGA11, CFP, OSGIN1, EDC4, MDGA1, MCM5, MEGF11, LOC401010, PRM1, ZSCAN9, PAXIP1, LRIT1, PHC2, TAF15, TRAFD1,
SLC7A5P2, UNC5B, CTDP1, CTBP2, YPEL4, AKR7A2P1, XPC, JMJD7-PLA2G4B, CHD8, ACTL9, SDR39U1, COX19, ZNF235, GGA1, APOO, CST6, FREM1, MUTYH, IRF6, CDAN1, MFN1, TSLIG3C, TRRAP, KLC3, BCL7A,
IRF3, FOXJ2, BRME1, NUAK2, DVL3, B4GALNT2, TMED9, SLC16A13, PHF19, TRIM74, FAM226A, TMEM115, SORBS3, RNF40, BDH1, RC3H1, P2RY11, WNK2, RAD54L2, BRD8, LINC01089, JMJD7, TLE2, GDPD5, ZNF343,
KCTD11, EIF3G, SUV39H2, SSC5D, FBXW10, KCNK12, TOB2, LRSAM1, SNRNP70, NSMAF, R3HCC1L, CES2, LINC01530, ATP2A3, ZNF534, SSPOP, AP2A2, HLA-A, L3MBTL2, RPS16, PRR15L, GRM6, G6PD, MESP1, ANAPC2,
PGAM2, CCR10, NGDN, LCE1F, REEP2, CARD19, DAND5, PILRB, ASXL1, PDK2, NME6, BICD1, SLC37A4, TRIT1, UBE2L6, ARMC7, HOGA1, DDB2, ERAL1, USP42, ACBD6, CCDC51, KRABD3, TBC1D16, ARHGEF39,
LOC100129138, RRP8, LYN, NKAIN1, DTX1, DCPS, CELF4, UTP6, CSKMT, PMS2P5, TCF25, DECR2, SIGLEC7, RPL10P1, SLC45A1, MCEE, PIAS3, WDR6, MPG, CHAD, FAAH2, GAL3ST3, PIK3IP1, CLHC1, ZNF333,
SLC15A4, PPRC1, LOC100288315, FBXW4P1, NDUFB11, AKAP8L, WRAP53, PWP1, NTHL1, ZNF408, PLVAP, FBXL8, IKBKG, KBTBD7, PABPN1, LOC100130093, CYP2D6, ARID3A, MST1R, ZNF395, TOE1, XRCC1, NSUN5P1, SCX, PLEKHO1,
SNRNP40, TRIM46, BRD9, RHBG, KLHL28, LOC645937, CEP128, GTF3C2, CC2D1A, ZNF792, LMF2, DUSP5, TNFRSF18, ZNF385D, ASB3, TRAF2, RLN3, ALKBH4, KCTD5, KLHL36, DXO, TEP1, MCM3AP, SUPT6H, ZNF768,
AFAP1, PRR3, USP20, SH2B1, TRIM25, EDF1, RMC1, ASMTL-AS1, ABLIM3, GLYCTK, CDC7, P4HA3, PRPF3, DHDDS, CBY3, COL7A1, KLK8, MIOS, IFNLR1, VIPAS39, YJU2, SRRM3, RMP64, ST7-AS1, ASPHD2,
VPS37A, PTPRCAP, CYP2R1, LEO1, DHX16, WDR73, CNBP, ZG16B, BRAT1, TMIGD2, ANKLE1, AQP3, ITGB1BP2, NDST2, ABCC10, PRR35, ADAMTS2, RANBP3, TMCC2, RPH3AL, GALE, PRSS22, PLPP7, LOC442572, XKR7,
FBF1, ADAMTS5, TMUB2, SETD6, ANKZF1, DCAF15, ZNF814, DUBR, DLK2, LGALS4, LINC01001, MYO1H, ETFDH, PRKRIP1, KRT8, GNB3, CLCN7, CUL7, ZNF696, AQP7, KRT31, DAB2IP, RPS9, ZNF148, UIMC1,
TRIM26, RCOR2, TRIM65, MICU1, JMJD6, SGF29, NRXN2, CAPN10, FLJ45513, IGFBP4, ARAF, FAAP24, GALK1, LURAP1, ACSF3, EEF1A2, MYO18A, CDK4, PCBP4, PLA2G4D, TSPAN5, DCAF16, IFFO1, NPIPB15, RPL10L,
TMEM266, GFRA3, LPCAT4, BTBD17, ADAM11, JARID2, INTS8, DCXR, TMEM25, EPHB3, PPP1R37, RAX, FHOD1, ARHGAP9, CCDC106, NSFP1, LOC100129831, MYCBPAP, PROKR2, WIPI1, LENG9, IKBKB, SPEN-AS1, LOC155060, ZNF706,
SUGT1P4-STRA6LP-CCDC180, BCAT2, PRKCZ, KCTD14, LINC00999, SLC46A2, ST6GALNAC4, ESPN, SNORA70, ECI1, EXOSC4, CLDN3, SIRT7, AMER3, BRSK2, GNG13, SEPTIN7P9, PRICKLE3, SPEM2, PLEKHG2, HSD17B1, RPS4Y1, TRAPPC9, ZNF454, PHAF1,
H2BC18, SLC22A20P, ZNF16, METRNL, MAPKBP1, MAN2A2, IQSEC3, ZNF536, CYB561D1, TIAM1, PRSS1, NKTR, SLC29A2, DHX32, HDHD5-AS1, MZT2B, ACD, CLUH, NT5C, TNK2, ZIC5, ZNF841, TGFBRAP1, POMGNT2, EEF1G,
GLI1, MMP23A, GRID2, FOXO3, AP5Z1, DRAM2, SMYD5, PCCA, N4BP1, NOL11, TEFM, FAM167B, CXCR2P1, PPP2R5B, CBLN3, BIVM, CACNG2, GPR52, GCHFR, RBFOX3, TENT5B, SP4, ERCC5, POFUT1, ELMOD3,
RPS11, LCE2A, CICP26, CD14, TMEM216, STARD7-AS1, NRIP2, NTF3, GPN2, HELLS, PARP6, GOLGA2P5, ZSWIM3, ZNF677, CEP76, DUX4L15, CDH24, LOC151174, SBF2, LOC100287825, NCLN, ARMS2, SMTNL2, SELENON, GPAT4,
TNFSF12, PPP1R3F, ALOXE3, SCMH1, LOC644083, LONP1, XPO5, LOC100133920, MBD1, RDH5, EXOSC1, KCNK9, ENDOV, MOSMO, ATXN7L1, SMYD4, SFSWAP, SPDYE1, CHAMP1, PHOSPHO2, MAGEA5P, RAB24, CIAO2B, C12orf57, HDAC10,
FSD2, MCM3AP-AS1, PORCN, PGS1, TMPRSS9, ZNF586, RIN1, ZNF618, ARFGAP1, ZNF415, LRRC45, WWP2, MAP3K14, LOC100129478, TUBA3C, TFAM, ORAI3, POP1, CGN, UBR4, LGR6, STAG3L1, TRIM50, TCOF1, PPP3CA-DT,
PPARGC1B, SYNGR1, PLXNB2, MOV10L1, RBFA, C10orf95, CCDC107, PHF2, POLG, PIGO, FBXW4, SMIM1, WDR62, MGARP, TOB2P1, HDGFL2, INSM1, PHYKPL, PILRA, RPS5, ZNF609, ATXN2, LTB, PCDHGA2, USP27X,
MSL2, GLE1, PCDHB18P, PGK2, PATL1, RABL2A, C10orf53, UCKL1, ZNF296, GABRD, VPS35L, LLGL2, ALDH16A1, MGAT1, PLAC8L1, LDLR, ZGRF1, SNRPA, STK38, SPSB3, NRBP1, LAX1, KRT33B, SHANK3, ZNF689,
SCT, HNRNPA1P35, DNHD1, LOC100132356, TMEM240, MAML3, TRIM11, HCAR2, KRTAP5-11, BARHL2, FGFR1, ENTR1, MVD, KLHL26, BIRC6, TRMT44, SHF, RPS4Y2, NSMCE4A, TTTY15, SPECC1L, GTF3C5, SMARCC2, C1orf162, REX1BD,
INCENP, ZNF773, PAFAH1B3, VASH1, HNF4A, NCOA6, NADK, WDR59, SPIB, PARD6A, DDX39A, SULT1A3, KLHL18, IK, TEKTIP1, DENND4C, BAHD1, ZP1, ATP1A1, C1QTNF2, LOC283588, CLCN2, LINC00324, LEFTY1, HARS2,
CCR9, HIRIP3, MBD5, EIF3LP3, PHKA2, PTH2, SAT2, NOA1, SYCN, TNFRSF25, CPT1B, LTA4H, RASSF1, EPHA1, TFAP2E, MMP9, TPRA1, IQCN, PLK1, SLCO6A1, RPL18AP3, EBLN2, IGLL3P, CLEC11A, SLC8A2,
CCDC120, FAT2, NAIF1, THRSP, SLC36A1, PAG1, DHX30, FOXE3, COQ8B, SLC25A6, PRDM10, RAD52, SAMD10, SPATA7, NR2F6, PLCG1, NUP188, NT5DC2, HECTD4, KCNC3, PPM1J, COQ9, NPIPA3, FAABTP, CITED2,
ATG4A, SDHAF1, MIS18A, PRG3, EPHB1, APOBR, ANKRD35, GTF2E2, JUP, CDC42EP5, GALNT5, ATN1, LGALS13, LIM2, DDX55, ZNF142, NUP214, TAS2R10, CSK, DCAF7, ZSCAN25, PCNX3, INTS10, ARSI, DDX19B,
LENG1, NRXN3, PRRT4, APPBP2, SVEP1, L1CAM, ZFAND2B, CKB, STUB1, GUSB, DHRS1, GJB5, SNHG11, ZNF394, RBPJL, NRDE2, ZIM2, GJA5, ATG4D, SOX4, PTCH2, SLC12A9, RAB26, GALNS, SAFB2,
ARHGAP30, TIMP1, MEIS1, OR10G3, KCNV2, ERICH1, DBP, SPSB2, ACTRT3, APC2, PHB2, TSC1, LAMA5, PCOLCE, AP5B1, YTHDF1, NEURL3, TAMM41, VMO1, SMC1A, POLR3C, CATSPERQ, ZNF460, CARS2, ARHGEF33,
RPS6KL1, TRMT10C, ZNF630, ZNF668, GATD1, UBTD1, SYNGR4, INHA, TAS2R31, NRN1L, MRPS26, RFC4, GOLT1A, SFMBT1, PPFIA4, TMEM238, NKX6-3, RDH13, NTN5, HOXC11, USP39, ZNF704, ZNF442, RPL32P3, KIRREL3-AS3,
ZNF347, SPAG5, TMEM61, SRGAP2, SRRM2, CLVS2, PGM2, FOXN1, LAMB2P1, LRRC75B, RNU12-2P, TEF, ACTL6B, MED1, RAD51C, SLC9A5, B4GALT1, AGAP4, NPPC, DSN1, ADAM19, NBPF22P, PI4KB, PPT2, LOC100287525,
DNAJB12, PLA2G4C, FRY, NAV2, TBCK, UBASH3B, CADM3, SEBOX, VLDLR-AS1, SDF4, PRRC2A, TMEM209, COMMD4, EEF2K, TFB1M, ALS2CL, SF3B2, ZNF662, SPNS2, SEC31B, ZNF629, CRYGS, EXD3, MYL7, PRAC1,
RHOF, TRIM28, PGF, TCF3, HDAC3, CRY2, KCTD2, LOC729915, SMG7, PIAS1, MTNAP1, NXPH3, CCDC134, WWOX, NOSIP

Set: Crus II, right, lateral hemisphere
